negative regulation of non-canonical NF-kappaB signal transduction
Xenopus tropicalis, Gene Ontology annotations

Any process that stops, prevents or reduces the frequency, rate or extent of non-canonical NF-kappaB signaling cascade.

Identifier: GO:1901223
Synonyms: down regulation of NIK/NF-kappaB cascade; down regulation of non-canonical NF-KB signaling; down regulation of noncanonical NF-kappaB signaling; down regulation of noncanonical nuclear factor kappaB (NF-kappaB) pathway; down-regulation of NIK/NF-kappaB cascade; down-regulation of non-canonical NF-KB signaling
Parent terms: is a regulation of non-canonical NF-kappaB signal transduction; is a negative regulation of intracellular signal transduction
Regulates: negatively regulates non-canonical NF-kappaB signal transduction
Aspect: biological process
Evidence codes: ISS sequence or structural similarity

Genes annotated directly (1):
- mkrn2 (makorin ring finger protein 2): acts upstream of or within, ISS
